Set: glutamate biosynthetic process (GO:0006537)
Species: Saccharomyces cerevisiae
Database: YeastEnrichr library GO Biological Process 2018
Set type: genes annotated to a Gene Ontology biological process

Genes (11):
- CIT1 (citrate (Si)-synthase CIT1)
- PUT1 (proline dehydrogenase)
- MEU1 (S-methyl-5-thioadenosine phosphorylase)
- GDH3 (glutamate dehydrogenase (NADP(+)) GDH3)
- PUT2 (1-pyrroline-5-carboxylate dehydrogenase)
- CIT2 (citrate (Si)-synthase CIT2)
- IDP1 (isocitrate dehydrogenase (NADP(+)) IDP1)
- IDH2 (isocitrate dehydrogenase (NAD(+)) IDH2)
- GDH1 (glutamate dehydrogenase (NADP(+)) GDH1)
- IDH1 (isocitrate dehydrogenase (NAD(+)) IDH1)
- GLT1 (glutamate synthase (NADH))
